Organism: Homo sapiens
Source: Harmonizome dataset DisGeNET Gene-Phenotype Associations
Set type: phenotype
Association: gene-phenotype associations curated from genetic association studies
Measurement: genetic association by data aggregation from genome-wide association and other genetic association studies

Genes (24):
CHST3, CLCN5, COL1A1, COL1A2, CYP27B1, CYP2R1, DMP1, ENPP1, FGFR3, FLNA, FLNB, GORAB, LIFR, MMP13, P3H1, PCNT, PCYT1A, PHEX, SETBP1, SHOX, SLC34A3, SMOC1, SOX9, VDR

Set: Tibial Bowing
A bending or abnormal curvature of the tibia. (Human Phenotype Ontology, HP_0002982)
Link: https://www.disgenet.org/browser/0/1/0/C1837081
